CCER1 (Homo sapiens): relations recorded in MSigDB transcription factor motif sets

CCER1 has its expression controlled by CDX2; E4F1; FOXF2; HNF4A; MAX; MAZ; MYC; PBX1; TCF3; VDR; ZEB1.